microRNA set: mir-2188
Organism: Gallus gallus
Source: miEAA, miRBase Family precursor

microRNAs (1):
- gga-mir-2188
